# amphid sensillum

Organism: Caenorhabditis elegans
Source: WormBase anatomy annotations
Further genes annotated only to more specific terms: 7136

Bilaterally symmetric chemosensory specializations located on the two lateral lips in the head involving a large hole in the anterior cuticle.

Genes expressed here (3):
- ins-2 (putative insulin-like peptide beta-type 2): WBPaper00004623
- osm-5 (Intraflagellar transport protein 88 homolog): WBPaper00004603
- pezo-1 (Piezo-type mechanosensitive ion channel component 1): uncertain, WBPaper00062168

Identifier: WBbt:0005391
Parent terms: is a sensillum
Child terms with annotated genes: amphid right sensillum (4009); amphid neuron (6499); amphid left sensillum (3605)
